Cell type: Oligodendrocytes, Spinal cord
Species: Mus musculus
Database: singleCellBase
Subtypes: Oligodendrocyte progenitors
Papers: Positive autofeedback regulation of Ptf1a transcription generates the levels of PTF1A required to generate itch circuit neurons | Neonatal microglia-organized scar-free spinal cord repair
Tissue: Spinal cord

Markers, PMID 32241803 (1):
Pdgfra

Markers, PMID 32241803 (1):
- Mog (myelin oligodendrocyte glycoprotein)

Markers, PMID 33029008 (2):
- Olig1 (oligodendrocyte transcription factor 1)
- Olig2 (oligodendrocyte transcription factor 2)
